Phenotype: hepatic portal vein stenosis
Species: Mus musculus
Database: Mouse Genome Informatics, Mammalian Phenotype annotations of single-gene genotypes
Description: abnormal narrowing or constriction of the lumen of the hepatic portal vein
Identifier: MP:0013843
Synonyms: narrowing of portal vein; portal vein stenosis
Parent terms: is a abnormal hepatic portal vein morphology; is a vein stenosis

Genes whose perturbation gives this phenotype (4):
- 1700067K01Rik (RIKEN cDNA 1700067K01 gene): 1700067K01Rik<tm2a(KOMP)Wtsi>/1700067K01Rik<tm2a(KOMP)Wtsi>
- Cfap53 (cilia and flagella associated protein 53): Cfap53<em1(IMPC)Wtsi>/Cfap53<em1(IMPC)Wtsi>
- Chst11 (carbohydrate sulfotransferase 11): Chst11<tm1a(KOMP)Wtsi>/Chst11<tm1a(KOMP)Wtsi>
- Flvcr2 (feline leukemia virus subgroup C cellular receptor 2): Flvcr2<tm1a(EUCOMM)Hmgu>/Flvcr2<tm1a(EUCOMM)Hmgu>
